meiotic spindle checkpoint (GO:0044779)
Drosophila melanogaster, FlyEnrichr library GO Biological Process GeneRIF

Set type: genes linked to the term through PubMed papers that mention both

Genes (12):
baz, BubR1, CycG, eIF1A, grk, Mps1, msps, polo, Rac1, rod, spn-B, SRPK
